Organism: Caenorhabditis elegans
Source: Gene Ontology annotations
Aspect: cellular component
Evidence codes: IBA biological aspect of ancestor

Genes annotated directly: part of, IBA (9):
- C01A2.4 (Charged multivesicular body protein 2b)
- chmp-7 (CHMP7 winged helix domain-containing protein)
- did-2 (Charged multivesicular body protein 1b)
- R12C12.5 (Charged multivesicular body protein 4b)
- vps-2 (Charged multivesicular body protein 2a)
- vps-20 (Charged multivesicular body protein 6)
- vps-24 (Charged multivesicular body protein 3)
- vps-32.1 (Charged multivesicular body protein 4b)
- vps-60 (Charged multivesicular body protein 5)

GO term: ESCRT III complex
A complex with membrane scission activity that plays a major role in many processes where membranes are remodelled - including endosomal transport (vesicle budding), nuclear envelope organisation (membrane closure, mitotic bridge cleavage), and cytokinesis (abscission).
Identifier: GO:0000815
Parent terms: is a ESCRT complex; is a membrane protein complex; part of endosome membrane
